Organism: Caenorhabditis elegans
Source: WormEnrichr library GO Biological Process AutoRIF Predicted zscore
Set type: genes predicted for the term from their co-expression with genes already linked to it

Genes (200):
aat-5, abts-3, ace-2, acy-3, aex-3, akap-1, apa-2, apt-9, arcp-1, atgp-1, B0198.3, bam-2, bug-1, C24A8.6, C26D10.6, C34F6.10, camt-1, cdh-1, ceh-18, cfi-1, ckr-2, clh-2, cpna-5, cst-2, daf-4,
daf-5, deb-1, dep-1, dgk-1, dgk-3, dgk-5, DH11.5, dmsr-1, dmsr-8, dnbp-1, dop-5, dre-1, eat-6, eef-1A.2, egl-10, egl-2, egl-8, eps-8, esyt-2, exc-7, exp-2, F10E7.9, F21D12.3, F22B7.1, F28C1.3,
F32B5.7, F54G2.1, fmil-1, frm-3, gap-1, gbb-1, gbb-2, gfrl-1, glb-24, glt-4, gpa-7, gpcp-1, grk-2, H10E21.5, H11E01.3, hda-4, hif-1, hir-1, ida-1, ilcr-1, jac-1, jip-1, jnk-1, jph-1, K02F2.5,
K05F1.6, kcc-2, kcnl-1, kcnl-3, kin-1, kin-2, klc-2, klp-4, kvs-3, lec-3, lev-10, lgc-39, lim-9, lin-14, lin-2, lin-59, madd-2, magi-1, marc-5, mca-3, mfsd-6, mgl-2, mig-38, mig-39, mpz-1,
mrp-1, mrp-2, myrf-2, nca-2, ncr-1, ncs-2, ncx-2, nep-11, nep-2, nep-21, nhr-45, nkb-1, nlg-1, nlp-14, nrx-1, olrn-1, pan-1, par-1, pde-1, pde-3, pde-4, pde-6, pdfr-1, pes-7, pitp-1,
plc-1, plx-2, ptl-1, ptp-1, ptp-3, qui-1, R13H7.2, rbc-1, rbf-1, rhgf-1, rig-3, rig-6, rpm-1, rpy-1, rskn-2, sbt-1, scd-2, seb-3, shl-1, shn-1, sipa-1, slo-1, slo-2, sma-9, spc-1,
syd-1, syg-1, T04C9.1, T12A7.2, T22E5.6, T23F2.2, T28D6.4, T28D6.5, tax-6, tent-5, tmc-1, toe-4, tom-1, tpa-1, trk-1, tub-2, twk-2, unc-10, unc-103, unc-104, unc-13, unc-14, unc-16, unc-18, unc-2,
unc-32, unc-36, unc-44, unc-49, unc-51, unc-53, unc-7, unc-73, unc-79, unc-80, unc-82, unc-9, vab-19, vhp-1, W05F2.7, wdfy-3, wdr-62, xbx-5, Y64G10A.7, Y71G10AR.4, ZC190.4, ZC443.4, zfh-2, zfp-1, zoo-1

Gene list: response to unfolded protein (GO:0006986)
